response to type III interferon
Homo sapiens, Gene Ontology annotations

Any process that results in a change in state or activity of a cell or an organism (in terms of movement, secretion, enzyme production, gene expression, etc.) as a result of a type III interferon stimulus. Interferon lambda is the only member of the type III interferon found so far.

Identifier: GO:0034342
Synonyms: response to type III IFN
Parent terms: is a response to cytokine; part of innate immune response
Child terms with annotated genes: cellular response to type III interferon (9)
Aspect: biological process
Evidence codes: IDA direct assay; ISS sequence or structural similarity

Genes annotated directly (2):
- SHFL (shiftless antiviral inhibitor of ribosomal frameshifting): involved in, IDA PMID:26735137
- IFNLR1 (interferon lambda receptor 1): involved in, ISS

Further genes annotated to more specific terms (8):
IFNG, IFNGR1, IFNGR2, IFNL1, IFNL2, IFNL3, IFNL4, IL10RB
